# Miller Dieker syndrome

Organism: Homo sapiens
Source: DisGeNET, curated associations
Class: Disease or Syndrome

Associated genes (29):
- PAFAH1B1 (platelet activating factor acetylhydrolase 1b regulatory subunit 1): score 0.60; ORPHANET; 1 papers
- YWHAE (tyrosine 3-monooxygenase/tryptophan 5-monooxygenase activation protein epsilon): score 0.60; ORPHANET; 1 papers
- HIC1 (HIC ZBTB transcriptional repressor 1): score 0.51; ORPHANET; 2 papers
- MNT (MAX network transcriptional repressor): score 0.50; CTD; 1 papers
- FANCB (FA complementation group B): score 0.32; GENOMICS_ENGLAND; 1 papers
- DCX (doublecortin): score 0.31; CTD; 0 papers
- BLM (BLM RecQ like helicase): score 0.30; GENOMICS_ENGLAND; 1 papers
- BRCA1 (BRCA1 DNA repair associated): score 0.30; GENOMICS_ENGLAND; 1 papers
- BRCA2 (BRCA2 DNA repair associated): score 0.30; GENOMICS_ENGLAND; 1 papers
- ERCC4 (ERCC excision repair 4, endonuclease catalytic subunit): score 0.30; GENOMICS_ENGLAND; 1 papers
- FANCA (FA complementation group A): score 0.30; GENOMICS_ENGLAND; 1 papers
- FANCC (FA complementation group C): score 0.30; GENOMICS_ENGLAND; 1 papers
- FANCD2 (FA complementation group D2): score 0.30; GENOMICS_ENGLAND; 1 papers
- FANCE (FA complementation group E): score 0.30; GENOMICS_ENGLAND; 1 papers
- FANCF (FA complementation group F): score 0.30; GENOMICS_ENGLAND; 1 papers
- FANCG (FA complementation group G): score 0.30; GENOMICS_ENGLAND; 1 papers
- RAD51 (RAD51 recombinase): score 0.30; GENOMICS_ENGLAND; 1 papers
- RAD51C (RAD51 paralog C): score 0.30; GENOMICS_ENGLAND; 1 papers
- XRCC2 (X-ray repair cross complementing 2): score 0.30; GENOMICS_ENGLAND; 1 papers
- MAD2L2 (mitotic arrest deficient 2 like 2): score 0.30; GENOMICS_ENGLAND; 1 papers
- UBE2T (ubiquitin conjugating enzyme E2 T): score 0.30; GENOMICS_ENGLAND; 1 papers
- SBDS (SBDS ribosome maturation factor): score 0.30; GENOMICS_ENGLAND; 1 papers
- FANCL (FA complementation group L): score 0.30; GENOMICS_ENGLAND; 1 papers
- FANCI (FA complementation group I): score 0.30; GENOMICS_ENGLAND; 1 papers
- FANCM (FA complementation group M): score 0.30; GENOMICS_ENGLAND; 1 papers
- PALB2 (partner and localizer of BRCA2): score 0.30; GENOMICS_ENGLAND; 1 papers
- CTC1 (CST telomere replication complex component 1): score 0.30; GENOMICS_ENGLAND; 1 papers
- BRIP1 (BRCA1 interacting DNA helicase 1): score 0.30; GENOMICS_ENGLAND; 1 papers
- SLX4 (SLX4 structure-specific endonuclease subunit): score 0.30; GENOMICS_ENGLAND; 1 papers

UMLS: C0265219
